# Cortical Dysplasia

Organism: Homo sapiens
Source: DisGeNET, all sources
Class: Congenital Abnormality

Score 0.3 or more (14):
MTOR, TUBB2B, DYNC1H1, NDST1, KIF2A, KIF5C, TUBG1, PIK3CA, SLC1A1, AKT3, HRAS, TBCD, KIFBP, WDR62

Score 0.1 to 0.3 (64):
- TSC2 (TSC complex subunit 2)
- SCN2A (sodium voltage-gated channel alpha subunit 2)
- TUBB3 (tubulin beta 3 class III)
- ASNS (asparagine synthetase (glutamine-hydrolyzing))
- DDX3X (DEAD-box helicase 3 X-linked)
- FGFR1 (fibroblast growth factor receptor 1)
- GABRD (gamma-aminobutyric acid type A receptor subunit delta)
- GABRG2 (gamma-aminobutyric acid type A receptor subunit gamma2)
- GRIK2 (glutamate ionotropic receptor kainate type subunit 2)
- HNMT (histamine N-methyltransferase)
- HSD17B4 (hydroxysteroid 17-beta dehydrogenase 4)
- PIGC (phosphatidylinositol glycan anchor biosynthesis class C)
- CLIP1 (CAP-Gly domain containing linker protein 1)
- SARS1 (seryl-tRNA synthetase 1)
- SCN1A (sodium voltage-gated channel alpha subunit 1)
- SCN1B (sodium voltage-gated channel beta subunit 1)
- SCN9A (sodium voltage-gated channel alpha subunit 9)
- ST3GAL3 (ST3 beta-galactoside alpha-2,3-sialyltransferase 3)
- TSC1 (TSC complex subunit 1)
- TUBB2A (tubulin beta 2A class IIa)
- SLC35A2 (solute carrier family 35 member A2)
- EZR (ezrin)
- TUSC3 (tumor suppressor candidate 3)
- PRSS12 (serine protease 12)
- CRADD (CARD and death domain containing adaptor protein)
- AIMP1 (aminoacyl tRNA synthetase complex interacting multifunctional protein 1)
- ADGRG1 (adhesion G protein-coupled receptor G1)
- SNAP29 (synaptosome associated protein 29)
- MED23 (mediator complex subunit 23)
- TECR (trans-2,3-enoyl-CoA reductase)
- WARS2 (tryptophanyl tRNA synthetase 2, mitochondrial)
- TBR1 (T-box brain transcription factor 1)
- KDM5B (lysine demethylase 5B)
- B4GAT1 (beta-1,4-glucuronyltransferase 1)
- MAN1B1 (mannosidase alpha class 1B member 1)
- TNIK (TRAF2 and NCK interacting kinase)
- WASHC4 (WASH complex subunit 4)
- FRRS1L (ferric chelate reductase 1 like)
- RTTN (rotatin)
- DCPS (decapping enzyme, scavenger)
- SLC45A1 (solute carrier family 45 member 1)
- CRBN (cereblon)
- RSRC1 (arginine and serine rich coiled-coil 1)
- CC2D1A (coiled-coil and C2 domain containing 1A)
- NSUN2 (NOP2/Sun RNA methyltransferase 2)
- LINS1 (lines homolog 1)
- FMN2 (formin 2)
- FAM20C (FAM20C golgi associated secretory pathway kinase)
- FERRY3 (FERRY endosomal RAB5 effector complex subunit 3)
- ARHGAP31 (Rho GTPase activating protein 31)
- MBOAT7 (membrane bound acylglycerophosphatidylinositol O-acyltransferase MBOAT7)
- FBXO31 (F-box protein 31)
- ZC3H14 (zinc finger CCCH-type containing 14)
- PGAP1 (post-GPI attachment to proteins inositol deacylase 1)
- EDC3 (enhancer of mRNA decapping 3)
- LMAN2L (lectin, mannose binding 2 like)
- MED25 (mediator complex subunit 25)
- TRAPPC9 (trafficking protein particle complex subunit 9)
- ADGRV1 (adhesion G protein-coupled receptor V1)
- STX1B (syntaxin 1B)
- METTL23 (methyltransferase 23, arginine)
- VPS37A (VPS37A subunit of ESCRT-I)
- B3GALNT2 (beta-1,3-N-acetylgalactosaminyltransferase 2)
- HCN1 (hyperpolarization activated cyclic nucleotide gated potassium channel 1)

Score below 0.1, mostly text-mined (40):
LGI1, NES, GAP43, GRIN2B, MAP2, CNTNAP2, AKT1, AQP4, DAG1, DCX, DLG4, EMX2, FOXC1, FZD2, GRIN2A, HSPD1, IFNG, MAP1B, NF2, NR4A2, PAFAH1B1, PIK3CB, PIK3CD, PIK3CG, SEPTIN5,
RELN, PTEN, TGFB1, VRK2, WNT1, NPRL3, DEPDC5, TUBB4A, POMT1, CUX2, HSPA14, SEMA6A, TUBB, MIR155, MIR21

UMLS: C0431380
